Innate lymphoid cell, Spleen
Homo sapiens, CellMarker 2.0

Cell Ontology: CL:0001065
Papers: scRNA-seq assessment of the human lung, spleen, and esophagus tissue stability after cold preservation. Genome biology 2020 (PMID 31892341)
Tissue: Spleen
Condition: normal

Marker genes (4):
- AREG (amphiregulin): experiment (PMID 31892341)
- IL7R (interleukin 7 receptor): experiment (PMID 31892341)
- KLRB1 (killer cell lectin like receptor B1): experiment (PMID 31892341)
- TNFSF13B (TNF superfamily member 13b): experiment (PMID 31892341)
